# geranylgeranyl diphosphate synthase activity

Organism: Mus musculus
Source: Gene Ontology annotations
Aspect: molecular function
Evidence codes: IBA biological aspect of ancestor; IDA direct assay; IEA electronic annotation; IMP mutant phenotype; ISO sequence orthology; ISS sequence or structural similarity

Catalysis of the reaction: (2E,6E)-farnesyl diphosphate + isopentenyl diphosphate = (2E,6E,10E)-geranylgeranyl diphosphate + diphosphate.

Genes annotated directly (3):
- Cox10 (heme A:farnesyltransferase cytochrome c oxidase assembly factor 10): enables, ISO; IEA
- Fntb (farnesyltransferase, CAAX box, beta): enables, IMP (occurs in fibroblast; has input Hras) PMID:15837621
- Ggps1 (geranylgeranyl diphosphate synthase 1): enables, IDA (occurs in cytosol) PMID:10101267; IDA (part of geranylgeranyl diphosphate biosynthetic process; occurs in cytosol; has output 2-trans,6-trans,10-trans-geranylgeranyl diphosphate(3-)) PMID:10101267; IDA PMID:10688662; IEA; 3 more

Identifier: GO:0004311
Synonyms: farnesyltranstransferase activity; geranylgeranyl pyrophosphate synthase activity; geranylgeranyl pyrophosphate synthetase activity; geranylgeranyl-diphosphate synthase activity; geranylgeranyl-PP synthetase activity
Parent terms: is a prenyl diphosphate synthase activity
